Organism: Homo sapiens
Source: Human Phenotype Ontology gene annotations

Genes with this phenotype in their diseases (14):
- AMPD2 (adenosine monophosphate deaminase 2): pontocerebellar hypoplasia type 9 (OMIM:615809)
- ATRX (ATRX chromatin remodeler): intellectual disability-hypotonic facies syndrome, X-linked, 1 (OMIM:309580)
- CPLX1 (complexin 1): Wolf-Hirschhorn syndrome (OMIM:194190, frequent)
- CTBP1 (C-terminal binding protein 1): Wolf-Hirschhorn syndrome (OMIM:194190, frequent)
- EMC1 (ER membrane protein complex subunit 1): cerebellar atrophy, visual impairment, and psychomotor retardation; (OMIM:616875, 1/7)
- FGFRL1 (fibroblast growth factor receptor like 1): Wolf-Hirschhorn syndrome (OMIM:194190, frequent)
- FIG4 (FIG4 phosphoinositide 5-phosphatase): Yunis-Varon syndrome (OMIM:216340, 20/21); Yunis-Varon syndrome (ORPHA:3472, frequent)
- GRIA3 (glutamate ionotropic receptor AMPA type subunit 3): X-linked intellectual disability due to GRIA3 mutations (ORPHA:364028, occasional)
- LETM1 (leucine zipper and EF-hand containing transmembrane protein 1): Wolf-Hirschhorn syndrome (OMIM:194190, frequent)
- NSD2 (nuclear receptor binding SET domain protein 2): Wolf-Hirschhorn syndrome (OMIM:194190, frequent)
- TOP2B (DNA topoisomerase II beta): B-cell immunodeficiency, distal limb anomalies, and urogenital malformations (OMIM:609296, 1/1)
- TWIST2 (twist family bHLH transcription factor 2): ablepharon macrostomia syndrome (OMIM:200110, occasional)
- VAC14 (VAC14 component of PIKFYVE complex): Yunis-Varon syndrome (ORPHA:3472, frequent)
- WHCR (Wolf-Hirschhorn syndrome): Wolf-Hirschhorn syndrome (OMIM:194190, frequent)

Phenotype: Short upper lip
Decreased width of the upper lip.
Identifier: HP:0000188
Synonyms: Decreased height of upper lip; Decreased upper labial height; Decreased upper labial length; Decreased vertical length of upper lip; Shortening of upper lip; Vertical deficiency of upper lip
Parent terms: is a Abnormal upper lip morphology
